Organism: Caenorhabditis elegans
Source: Gene Ontology annotations
Aspect: biological process
Evidence codes: IBA biological aspect of ancestor

Genes annotated directly (1):
- epg-8 (MRG domain-containing protein): involved in, IBA

GO term: autophagosome membrane docking
The initial attachment of an autophagosome membrane to a target membrane, mediated by proteins protruding from the membrane of the vesicle and the target membrane. Docking requires only that the two membranes come close enough for these proteins to interact and adhere.
Identifier: GO:0016240
Synonyms: autophagic vacuole docking
Parent terms: is a organelle localization by membrane tethering; part of autophagosome maturation
